Gene set: Lupus Nephritis
Species: Homo sapiens
Database: Harmonizome dataset CTD Gene-Disease Associations
Description: Glomerulonephritis associated with autoimmune disease SYSTEMIC LUPUS ERYTHEMATOSUS. Lupus nephritis is histologically classified into 6 classes: class I - normal glomeruli, class II - pure mesangial alterations, class III - focal segmental glomerulonephritis, class IV - diffuse glomerulonephritis, class V - diffuse membranous glomerulonephritis, and class VI - advanced sclerosing glomerulonephritis (The World Health Organization classification 1982). (Experimental Factor Ontology, EFO_0005761)
Link: http://ctdbase.org/detail.go?type=disease&acc=MESH:D008181
Set type: disease
Association: gene-disease associations by manual literature curation
Measurement: association by literature curation

Genes (34):
SERPING1 FCGR3B MMP2 MMP9 IL4 TNF CCL2 CCL11 IL6 ABCB1 CASP3 VEGFA CYP3A4 LCN2 GSTM1 TGFB1 SERPINE1 BAX FAS LTF IL5 JUN MPO FGA BCL2
IFNG CDKN1A MUCL1 MYC ABCC1 SPP1 GADD45A CDKN1B TP53
